Organism: Homo sapiens
Source: GenCC gene-disease validity submissions

Genes (1):
- KIF5A (kinesin family member 5A): definitive (autosomal dominant, ClinGen) PMID:12682084 PMID:22466687; definitive (autosomal dominant, Illumina) PMID:12682084 PMID:22466687; strong (autosomal dominant, Labcorp Genetics (formerly Invitae)) PMID:29342275 PMID:29566793; strong (autosomal dominant, PanelApp Australia) PMID:25008398 PMID:25695920

Disease: amyotrophic lateral sclerosis, susceptibility to, 25
Identifier: MONDO:0060670
